# regulation of cilium assembly

Organism: Drosophila melanogaster
Source: Gene Ontology annotations
Aspect: biological process
Evidence codes: IBA biological aspect of ancestor; IEA electronic annotation

Any process that modulates the frequency, rate or extent of cilium assembly.

Genes annotated directly (3):
- Cnb (Centrobin): involved in, IEA
- CG3213 (uncharacterized protein): involved in, IBA
- CG8851 (uncharacterized protein): involved in, IBA

Further genes annotated to more specific terms (3):
CG7218, Cep97, Gorab

Identifier: GO:1902017
Synonyms: regulation of ciliogenesis
Parent terms: is a regulation of plasma membrane bounded cell projection assembly; is a regulation of organelle assembly
Regulates: regulates cilium assembly
Child terms with annotated genes: positive regulation of cilium assembly (2); negative regulation of cilium assembly (1)
